Disease: gray platelet syndrome
Species: Caenorhabditis elegans
Database: Alliance of Genome Resources disease annotations
Description: A blood platelet disease characterized by selective deficiency in the number and contents of platelet alpha-granules, macrothrombocytopenia, enlarged platelets, myelofibrosis, splenomegaly, and increased bleeding time that has material basis in homozygous or compound heterozygous mutation in the NBEAL2 gene on chromosome 3p21.
Identifier: DOID:0111044
Synonyms: BDPLT4; GPS; gray platelet syndromes; grey platelet syndrome; grey platelet syndromes; platelet alpha-granule deficiency
Parent terms: is a autosomal recessive disease; is a blood platelet disease; is a syndrome; is a Inherited Blood Coagulation Disease
Evidence codes: IEA electronic annotation

Associated genes (1):
- pag-3 (Zinc finger protein GFI1 homolog pag-3): implicated via orthology, IEA based on GFI1B (Hsa)
